Gene set: maintenance of synapse structure
Species: Homo sapiens
Database: Harmonizome dataset GO Biological Process Annotations 2025
Link: http://amigo.geneontology.org/amigo/term/GO:0099558
Set type: biological process
Association: gene-biological process associations from curated gene annotations
Measurement: association by literature curation

Genes (9):
APPL1, CBLN1, CBLN2, CBLN3, CHCHD10, DCTN1, ERC1, ERC2, SDF4
